Organism: Mus musculus
Source: miEAA, NPInter mature

microRNAs (17):
mmu-miR-141-3p, mmu-miR-1929-5p, mmu-miR-200a-3p, mmu-miR-200b-3p, mmu-miR-200c-3p, mmu-miR-3099-3p, mmu-miR-30b-3p, mmu-miR-325-3p, mmu-miR-3474, mmu-miR-429-3p, mmu-miR-466g, mmu-miR-466l-3p, mmu-miR-494-3p, mmu-miR-674-3p, mmu-miR-692, mmu-miR-872-3p, mmu-miR-883b-3p

microRNA set: Atf3
